Transcription factor: PITX1 (paired like homeodomain 1)
Species: Homo sapiens
Database: ChEA3 tissue library, brain
Content: genes co-expressed with the factor in samples of this tissue

Co-expressed genes (300):
MSR1, NABP1, RP11-154D6.2, AC003958.1, KRT41P, KRT33A, HMGA1P5, BPIFA2, KAT7, MICC, ZNF688, RP11-113I24.1, KLK9, LACRT, PPM1N, ARID3A, RP11-360O19.1, RP11-38O23.4, RP11-69L16.6, HLA-DRB9, AC096579.13, SHOX, Z97634.3, MIX23, GBP1P1,
KIR2DS1, LCN1P2, XXBAC-BPG248L24.10, KLLN, SLC2A4, CDC42SE1, BTBD7P1, LIPH, AC087762.1, RBMY2QP, SLC25A47P1, MAGEB1, IGHV1OR15-1, RP11-294C11.4, SAG, LMOD3, B4GALT1, MARVELD2, OR10J6P, RP11-247C2.1, KRTAP1-4, CTD-2062F14.2, RP11-447E20.1, DCD, KRTAP3-2,
AP003385.2, RP11-470B22.1, OR7E99P, PTMAP6, OR7E130P, KRTAP4-7, RP11-815D16.1, AGGF1P7, RP11-723C11.2, RPS2P25, AC006548.26, LCMT2, RP11-1033H12.3, USP9YP20, MTCYBP27, AC114812.5, KRTAP4-2, RP11-679I18.4, TBC1D3P7, CIR1P3, BOD1P1, RP11-616M22.10, IGHVII-78-1, UNC93B8, RP1-127L4.10,
RP11-323I14__A.1, SLC4A1, IFNA22P, COTL1P2, KRT89P, HSPE1P24, OR13Z2P, RP11-123G9.1, KRTAP2-4, KRTAP17-1, KRTAP4-6, CRIPTOP2, KRTAP10-6, AC037482.2, RP13-644M16.5, AF238378.7, RP11-864G5.8, RP11-170L3.5, RP11-796L2.1, ARL2BPP1, RP11-670E13.3, FAM8A5P, FKBP4P8, KRT8P6, DUX4L20,
DUX4L22, DUX4L23, DUX4L24, PRYP1, TRBV22-1, RP11-567B20.1, RP11-712C7.2, MGAT2P2, MGAT2P1, UGT1A2P, SOCS2P2, FKBP1AP3, RP11-80N2.2, RP11-265D20.1, AC138517.5, AC004062.2, RP11-183K14.1, AC009237.13, CYCTP, RP11-989E6.1, RP11-294L11.1, RP11-536C10.21, OR6C64P, E2F6P4, RP11-510M2.8,
RP4-555N2.4, RP11-192B18.1, CT476828.1, CT476828.10, CT476828.12, CT476828.13, CT476828.14, CT476828.16, CT476828.17, CT476828.18, CT476828.19, CT476828.2, CT476828.23, CT476828.24, CT476828.25, CT476828.3, CT476828.4, CT476828.6, CT476828.9, KIR2DS5, CTB-60B18.17, OR2A41P, RP11-213L8.1, SYF2P1, AC010184.1,
RP11-583F24.3, RP5-905H7.4, RP4-663N10.3, RP13-77O11.8, SSX15P, DUX4L8, SPRR2A, AC079395.1, RNF138P2, DUXAP2, ZNF736P4Y, RP11-726G23.10, NTF6B, RP11-752P2.1, MTND4LP10, RP11-79C23.1, AC003958.6, RP11-344N17.15, RP11-499P1.1, AC127391.3, AZU1P1, RP11-31A23.1, RP11-399K21.5, TAF9P1, TAF9P2,
RFPL4AP7, RP11-338N12.1, IGHV3OR16-7, KRTAP3-3, AC068831.12, RAB9AP4, CEND1P1, CTC-281M20.3, LARP1BP3, AC004866.1, RPL12P46, RP11-626K17.2, MKNK2P1, RP11-568A7.1, KRTAP19-3, RP11-373D7.1, AC010468.3, USP9YP12, CTD-2132H18.5, TRAPPC2P5, AF196972.10, SNRPGP7, DNAJC19P3, KRTAP9-7, AC026185.1,
MRPS33P4, LL0YNC03-29C1.1, CTD-2267G17.2, RP11-363E6.1, FABP5P13, RP1-43O17.2, CTD-2526L21.2, LA16C-60G3.5, OR9G4, CRIPTOP1, CTD-2054H24.1, RP11-160C18.4, RP11-485B17.5, RP11-536C10.2, IGLV3-17, RP11-23E10.5, IGLV3-6, TRAPPC2P8, LL22NC03-102D1.16, CTD-3216D2.4, RP11-413N13.1, KRTAP9-10P, RP5-1021I20.7, RP11-468N14.4, USP9YP33,
ZNF736P2Y, RP11-109F19.1, RP11-129I12.3, RP5-862K6.4, MTCO2P24, RP13-77O11.11, RP3-433G13.1, RP11-284H12.1, RP11-564H18.1, ZYXP1, OR7G15P, CDRT15P5, IGHJ1P, AC005042.1, AC006499.9, AC008622.1, AC010518.2, AC011380.1, AC012363.1, AC016734.1, AC022210.1, AC026449.1, AC055866.1, AC063956.1, AC063956.2,
AC069499.1, AC073130.2, AC098784.1, AC104581.1, AC105009.1, AL135842.1, AL138751.1, AL158839.1, AL162426.1, AL356135.1, AP001888.1, CH17-184J24.5, CR759815.1, CR847794.1, CT476828.15, CT476828.7, CT476828.8, GU182339.12, GU182339.6, GU182343.5, GU182347.12, GU182352.6, GU182354.3, GU182354.5, GU182358.3,
IGHD1-1, IGHD1-14, IGHD1-20, IGHD1-26, IGHD1-7, IGHD1OR15-1A, IGHD1OR15-1B, IGHD2-15, IGHD2-2, IGHD2-21, IGHD2-8, IGHD3-16, IGHD3-22, IGHD3-3, IGHD3-9, IGHD4-11, IGHD4-17, IGHD4-23, IGHD4-4, IGHD4OR15-4A, IGHD4OR15-4B, IGHD5-12, IGHD5-18, IGHD5-24, IGHD5-5
